Organism: Caenorhabditis elegans
Source: Gene Ontology annotations
Aspect: biological process
Evidence codes: IGI genetic interaction; IMP mutant phenotype

Genes annotated directly (7):
- atx-2 (Ataxin-2 homolog;Sm domain-containing protein): involved in, IMP PMID:27689799
- cdc-48.1 (Transitional endoplasmic reticulum ATPase homolog 1): involved in, IGI with ubxn-3 PMID:26842564
- npp-1 (Nucleoporin Nup54 alpha-helical domain-containing protein): involved in, IMP PMID:16325795
- spd-5 (Spindle-defective protein 5): involved in, IMP PMID:27689799
- szy-20 (SUZ domain-containing protein;Suppressor of zyg-1 protein 20): involved in, IMP PMID:27689799
- ubxn-3 (UBX domain-containing protein 3): involved in, IGI with cdc-48.1 PMID:26842564
- zyg-1 (putative serine/threonine-protein kinase zyg-1): involved in, IMP PMID:27689799

GO term: positive regulation of mitotic cell cycle, embryonic
Any process that activates or increases the frequency, rate or extent of progression through the embryonic mitotic cell cycle.
Identifier: GO:0045977
Synonyms: positive regulation of embryonic mitotic cell cycle; positive regulation of embryonic mitotic cell cycle progression; positive regulation of progression through embryonic mitotic cell cycle; up regulation of mitotic cell cycle, embryonic; up-regulation of mitotic cell cycle, embryonic; upregulation of mitotic cell cycle, embryonic
Parent terms: is a regulation of mitotic cell cycle, embryonic; is a positive regulation of mitotic cell cycle
Regulates: positively regulates mitotic cell cycle, embryonic
